peptidyl-diphthamide biosynthetic process from peptidyl-histidine (GO:0017183)
Mus musculus, miEAA, GO Annotations indirect mature

microRNAs (33):
mmu-miR-1195, mmu-miR-129-1-3p, mmu-miR-129-2-3p, mmu-miR-129-5p, mmu-miR-141-3p, mmu-miR-1896, mmu-miR-193a-3p, mmu-miR-193b-3p, mmu-miR-199a-3p, mmu-miR-199b-3p, mmu-miR-200a-3p, mmu-miR-201-5p, mmu-miR-24-3p, mmu-miR-297b-3p, mmu-miR-301b-3p, mmu-miR-3064-5p, mmu-miR-3085-3p, mmu-miR-3089-5p, mmu-miR-3106-5p, mmu-miR-324-3p, mmu-miR-3473c, mmu-miR-466a-3p, mmu-miR-466d-3p, mmu-miR-466e-3p, mmu-miR-466n-3p,
mmu-miR-466q, mmu-miR-467g, mmu-miR-5113, mmu-miR-546, mmu-miR-669f-3p, mmu-miR-669m-3p, mmu-miR-743a-3p, mmu-miR-743b-3p
